cholestanetetraol 26-dehydrogenase activity
Sus scrofa, Gene Ontology annotations

Catalysis of the reaction: 5beta-cholestane-3alpha,7alpha,12alpha-triol + 5 H+ + 3 O2 + 6 reduced [adrenodoxin] = (25R)-3alpha,7alpha,12alpha-trihydroxy-5beta-cholestan-26-oate + 4 H2O + 6 oxidized [adrenodoxin].

Identifier: GO:0047748
Synonyms: 5beta-cholestane-3alpha,7alpha,12alpha,26-tetraol:NAD+ 26-oxidoreductase activity; 5beta-cholestane-3alpha,7alpha,12alpha,26-tetrol dehydrogenase activity; cholestanetetrol 26-dehydrogenase activity; TEHC-NAD oxidoreductase activity
Parent terms: is a oxidoreductase activity, acting on paired donors, with incorporation or reduction of molecular oxygen, reduced iron-sulfur protein as one donor, and incorporation of one atom of oxygen
Aspect: molecular function
Evidence codes: IEA electronic annotation

Genes annotated directly (1):
- CYP27A1 (cytochrome P450 family 27 subfamily A member 1): enables, IEA
